microRNA set: nicotinamide riboside catabolic process (GO:0006738)
Species: Homo sapiens
Database: miEAA, GO Annotations indirect mature

microRNAs (60):
- hsa-miR-421
- hsa-miR-574-5p
- hsa-miR-1-3p
- hsa-miR-552-3p
- hsa-miR-23c
- hsa-miR-4430
- hsa-miR-3135b
- hsa-miR-3652
- hsa-miR-4717-3p
- hsa-miR-4504
- hsa-miR-5585-3p
- hsa-miR-6501-5p
- hsa-miR-1237-3p
- hsa-miR-155-5p
- hsa-miR-5688
- hsa-miR-1296-5p
- hsa-miR-412-3p
- hsa-miR-514a-5p
- hsa-miR-124-3p
- hsa-miR-6837-3p
- hsa-miR-23a-3p
- hsa-miR-4714-5p
- hsa-miR-3664-5p
- hsa-miR-4662a-3p
- hsa-miR-23b-3p
- hsa-miR-542-3p
- hsa-miR-4797-5p
- hsa-miR-6867-5p
- hsa-miR-367-5p
- hsa-miR-186-5p
- hsa-miR-21-5p
- hsa-miR-891a-3p
- hsa-miR-196a-5p
- hsa-miR-5693
- hsa-miR-6499-3p
- hsa-miR-16-5p
- hsa-miR-5010-3p
- hsa-miR-122-5p
- hsa-miR-125a-3p
- hsa-miR-550b-3p
- hsa-miR-133a-3p
- hsa-miR-550a-3p
- hsa-miR-577
- hsa-miR-6818-5p
- hsa-miR-495-3p
- hsa-miR-130a-5p
- hsa-miR-504-3p
- hsa-miR-4423-5p
- hsa-miR-4778-3p
- hsa-miR-147a
- hsa-miR-744-3p
- hsa-miR-1248
- hsa-miR-200c-5p
- hsa-miR-6868-3p
- hsa-miR-34a-5p
- hsa-miR-6754-3p
- hsa-miR-4709-5p
- hsa-miR-1267
- hsa-miR-5698
- hsa-miR-143-5p
